Organism: Homo sapiens
Source: ChEA3 tissue library, fibroblast
Content: genes co-expressed with the factor in samples of this tissue

Co-expressed genes (300):
CYP2B7P, LRRC37A7P, RP11-515E23.1, AC007347.1, AP001052.1, AC073072.1, CD22, LRMDA, CLEC4M, INGX, AC005086.2, TMPRSS7, AC090154.1, CH17-60O17.11, IGHVII-44-2D, DIRAS2, RSPH10B2, AL645728.1, CELA2A, RP5-961K14.2, RSPH10B, AC004824.1, AC004824.2, RP1L1, DUOX1,
IRF5, ZNF157, GUSBP3, AC073657.1, OR6K1P, RP13-198D9.4, TMCO2, AC093826.1, IGHVII-30-43, RP11-492D6.3, RPS15AP38, TBC1D30, GFI1B, AL691477.1, PRR19, AL354828.2, TMEM210, COX20P2, PMCHL2, AC108059.2, AC069542.1, LIPA, MAP4K1, KIF19, SNRPEP7,
SEPTIN10P1, CABP4, HMGB1P46, MKRN3, CCDC57, CARD14, SAXO5, LRRC10, AC000041.8, NECTIN4-AS1, MYO1F, ECEL1P2, GNL2P1, TMEM105, RP11-377K22.2, NSRP1, AL353898.1, AL365202.1, BTBD7, AC091304.1, CTD-2031P19.4, RPL41P5, LILRB1, CTB-159G17.3, CEACAM22P,
NBPF9, RP11-339B9.1, ATP1A4, RP11-283C24.2, AKR1D1, HMGN2P23, AC068657.2, RP11-23J9.6, IGHVII-20-3, RP11-244E17.1, SLC30A2, RP11-321C24.4, BOLA1, PRSS40A, APIP, SIDT1, CFAP221, RP11-551L14.4, NYAP2, AC131263.1, IL23R, RP5-1009N12.1, ZC3H12D, SLC14A2, AC090286.2,
ODCP, PCDHB11, RP3-468K18.5, SYCE1, RP11-334A14.2, RP11-536P16.2, RP11-231P20.2, DMBX1, AC004953.1, RP11-419L20.2, SEC14L4, FBXO43, ARHGDIG, RCSD1, RP11-307A17.2, DDX59, SLFN12L, CNTNAP3B, TBC1D27P, NIM1K, TRPM6, MAST1, TASL, AC008759.1, SULT1C4,
RP13-580B18.1, APOC1P1, AC007365.4, TRPM8, RP11-624J6.2, CTC-281F24.3, RP11-570L14.1, CR1, VAV1, CTB-134H23.3, CFAP97D1, FAM9C, RFX1, SLC52A3, RP11-217O12.1, IKZF3, ZNF345, HOGA1, CD84, TERB1, AC016739.2, TMEM150B, NSRP1P1, FBXW10, STKLD1,
NLRP12, MAP3K15, RP11-99A14.1, SHROOM4, WDR97, CLEC1A, FGD5P1, WNT9B, C10orf143, PLIN5, DDX20, BCO2, TTLL10, TRIM58, NOS2P3, THAP7, AOAH, HTR3B, RAD21, EFCAB14P1, AC013399.3, HSCB, CATSPERG, FUT6, AC156455.2,
GAPDHP66, FLG2, RENBP, SNRPEP2, RHBDF2, SWSAP1, ADAM29, RASSF6, CCDC159, STAP2, C5AR1, RASGRP4, VEPH1, MDS2, RP11-288E14.2, MEFV, PPP1R3D, FRMPD3, TPRXL, ARIH2OS, STMND1, RPH3A, AL132640.1, MKRN9P, SLIRP-OT1,
HRG, RP3-476K8.4, ATP5F1EP2, SPN, CCDC171, CHMP4C, ANKRD36C, ZNF396, RASL10B, CLEC4C, KMT5C, GRAMD2A, CH17-184J24.1, CDH17, TTLL2, ARL11, DNAAF1, KRT42P, AC007325.1, DMBT1L1, SENP7, EP400, HERC2P7, MOG, PAEP,
RP11-124L9.1, RP11-290L7.5, DRC12, RP11-347J14.4, EEA1, ACER1, KCNC2, AC110926.4, THRAP3, MRPS17P1, MZB1, CFAP107, ZBTB3, BCL2L14, PRRG4, PLA2G2D, TNFRSF9, SLC13A5, LINC03042, ANKRD45, RP11-34P1.2, BICDL1, IYD, VSIG1, DNAJB13,
TNFSF14, LDHC, PTPN2, NR1I3, CTD-2547L16.3, TRIM73, PTPN7, BNIP3P37, EIF3EP2, C2orf81, HYAL4, CLEC7A, MTCO1P25, SMPD3, MROH7-TTC4, MEI1, KPNA4, RP11-1348G14.1, CD300LG, UNC13D, CCL22, TSLIG3C, TMEM239, CDH12, AC092933.4,
ZNF716, SLC47A1, SRR, BARX2, ATP6V0D2, BRDT, OLA1P2, C2orf80, NEIL1, CTSW, VWA5B1, GABRG3, ST18, AC012493.1, CRTAM, MAGEB10, CNTNAP3, RP11-270M14.1, SPACA6, USP34, CD96, SCARF1, RP11-586D19.1, ZCCHC4, VSTM1

Transcription factor: PRDM16 (PR/SET domain 16)
